Organism: Mus musculus
Source: MSigDB 2026.2.Mm, Mammalian Phenotype Ontology

Members (40):
Padi6, Pik3cb, Gpi1, Apbb2, Ace2, Ldha, Ccdc33, Cldn18, Grb10, Snord50b, Nr3c1, Siglec1, Rap1gds1, Ecsit, Ptger4, Spin4, Snord50a, Twist2, Kcnd1, Npc1, Ppargc1a, Mtg1, Csrp3, Ids, Fbxw5,
Myzap, Gpc3, Tbc1d25, Klf3, Thbd, Hey2, Nfe2l2, Hspb8, Npc2, Ncoa1, Dusp14, Nek6, Scn5a, Spp1, Adgrf5

Gene set: MP_INCREASED_LUNG_WEIGHT
greater than average weight of the lung
Exact source: MP:0005630
